Organism: Mus musculus
Source: miEAA, GO Annotations indirect mature

microRNAs (154):
mmu-miR-15a-5p, mmu-miR-223-3p, mmu-miR-142a-3p, mmu-miR-5101, mmu-miR-217-5p, mmu-miR-1897-5p, mmu-miR-511-5p, mmu-miR-1b-5p, mmu-miR-329-3p, mmu-miR-130b-3p, mmu-miR-124-5p, mmu-miR-669b-5p, mmu-miR-1954, mmu-miR-466p-3p, mmu-miR-181c-3p, mmu-miR-125b-2-3p, mmu-miR-378b, mmu-miR-146a-5p, mmu-miR-155-5p, mmu-miR-297b-3p, mmu-miR-362-3p, mmu-miR-204-5p, mmu-miR-195a-5p, mmu-miR-466d-5p, mmu-miR-19b-3p,
mmu-miR-146b-5p, mmu-miR-758-3p, mmu-miR-23b-5p, mmu-miR-466l-5p, mmu-miR-669f-3p, mmu-miR-466f-3p, mmu-miR-224-5p, mmu-miR-29b-3p, mmu-miR-93-5p, mmu-miR-466k, mmu-miR-34b-5p, mmu-miR-205-5p, mmu-miR-19a-3p, mmu-miR-122-5p, mmu-miR-1195, mmu-miR-129-5p, mmu-miR-703, mmu-miR-98-5p, mmu-miR-22-3p, mmu-miR-467h, mmu-miR-301b-3p, mmu-miR-139-5p, mmu-miR-24-3p, mmu-miR-183-5p, mmu-miR-466m-3p,
mmu-miR-297a-5p, mmu-miR-23b-3p, mmu-miR-425-5p, mmu-miR-467b-5p, mmu-miR-106a-5p, mmu-miR-140-5p, mmu-miR-298-5p, mmu-miR-296-3p, mmu-miR-375-3p, mmu-miR-377-3p, mmu-miR-499-5p, mmu-miR-27a-3p, mmu-miR-24-2-5p, mmu-miR-145a-5p, mmu-miR-466a-3p, mmu-miR-181b-5p, mmu-miR-684, mmu-miR-713, mmu-miR-467e-5p, mmu-miR-29c-3p, mmu-miR-351-5p, mmu-miR-21a-5p, mmu-miR-1950, mmu-miR-466i-5p, mmu-miR-546,
mmu-miR-128-3p, mmu-miR-199b-3p, mmu-miR-130a-3p, mmu-miR-27a-5p, mmu-miR-466e-3p, mmu-miR-210-3p, mmu-miR-669m-3p, mmu-miR-29a-3p, mmu-miR-134-5p, mmu-miR-1199-5p, mmu-miR-20a-5p, mmu-miR-3089-5p, mmu-miR-712-5p, mmu-miR-149-5p, mmu-miR-687, mmu-miR-92a-3p, mmu-miR-541-5p, mmu-miR-142a-5p, mmu-miR-16-5p, mmu-miR-320-3p, mmu-miR-7b-5p, mmu-miR-410-3p, mmu-miR-1264-3p, mmu-miR-1192, mmu-miR-1894-5p,
mmu-miR-467g, mmu-miR-466c-3p, mmu-miR-466d-3p, mmu-miR-539-3p, mmu-miR-200c-3p, mmu-miR-3106-5p, mmu-miR-34c-5p, mmu-miR-27b-3p, mmu-miR-29b-2-5p, mmu-miR-467f, mmu-miR-3082-5p, mmu-miR-1198-5p, mmu-miR-466o-3p, mmu-miR-544-3p, mmu-miR-150-5p, mmu-miR-668-3p, mmu-miR-324-3p, mmu-miR-34a-5p, mmu-miR-694, mmu-miR-362-5p, mmu-miR-495-3p, mmu-miR-759, mmu-miR-26a-5p, mmu-miR-1298-5p, mmu-miR-717,
mmu-miR-186-5p, mmu-miR-615-5p, mmu-miR-466i-3p, mmu-miR-20b-5p, mmu-miR-124-3p, mmu-miR-344d-3p, mmu-miR-30e-5p, mmu-miR-138-5p, mmu-miR-3065-5p, mmu-miR-17-3p, mmu-miR-340-5p, mmu-miR-9-5p, mmu-miR-125b-5p, mmu-miR-381-3p, mmu-miR-466b-3p, mmu-miR-17-5p, mmu-miR-181a-5p, mmu-miR-200a-3p, mmu-miR-342-3p, mmu-miR-466n-3p, mmu-miR-200b-3p, mmu-miR-501-5p, mmu-miR-199a-5p, mmu-miR-486a-5p, mmu-let-7b-5p,
mmu-miR-126a-3p, mmu-miR-344e-3p, mmu-miR-136-5p, mmu-miR-148a-3p

microRNA set: negative regulation of fat cell differentiation (GO:0045599)
